negative regulation of synaptic vesicle recycling
Mus musculus, Gene Ontology annotations

Any process that stops, prevents or reduces the frequency, rate or extent of synaptic vesicle recycling.

Identifier: GO:1903422
Synonyms: down regulation of synaptic vesicle recycling; down-regulation of synaptic vesicle recycling; downregulation of synaptic vesicle recycling
Parent terms: is a negative regulation of transport; is a regulation of synaptic vesicle recycling
Regulates: negatively regulates synaptic vesicle recycling
Child terms with annotated genes: negative regulation of synaptic vesicle endocytosis (1)
Aspect: biological process
Evidence codes: IMP mutant phenotype; ISO sequence orthology

Genes annotated directly (2):
- Cyfip1 (cytoplasmic FMR1 interacting protein 1): involved in, ISO
- Stx1b (syntaxin 1B): involved in, IMP (occurs in glutamatergic synapse; occurs in excitatory synapse) PMID:24587181

Further genes annotated to more specific terms (1):
- Syt11 (synaptotagmin XI)
